ZFP1 (ZFP1 zinc finger protein)
Homo sapiens, ChEA3 tissue library, innate immunity

Content: genes co-expressed with the factor in samples of this tissue

Co-expressed genes (300):
NUCKS1 PRKCI ATRNL1 CBX5 KCTD3 MAGI3 SMC3 PTPN11 DENND5B CSNK2A1 KCNQ3 PPM1E ZNF608 CKAP5 MATR3 NAP1L1 STK39 NSD3 DHX40 RUFY3 HLTF FNBP1L PIK3R3 ADAM22 RSBN1
PPP2R5E AKT3 ROBO1 PNMA1 CEP290 SEPTIN11 CASK AP2B1 RBFOX2 TMEM47 GREB1L SMIM13 MACIR TP53BP1 EML5 NBEA CEP97 TRIM2 PGAP1 GAB1 CBX1 IGSF3 ZNF260 ZNF606 MSL1
KIF3A STAU2 KIF21A SOX9 WASF1 ZNF532 ADGRB3 SCAMP1 PCNX4 TMEM178B DACH1 TMEM170A CTNND2 SPTBN1 TMTC4 CASD1 DPP10 SACS MBOAT2 NFYB PREPL KIF1B TOX3 ST8SIA1 RFX3
WNK3 EGLN1 ILDR2 B3GALNT1 JAM2 PPP1R9A GLI3 TMEFF1 LRP6 FZD3 KRAS CSRNP3 ARHGAP21 CACNA2D1 ZNF711 STOX2 ZIC3 NTRK2 KLHL23 GOLGA2P10 PARD3 CLVS2 LRCH2 MEGF10 CLASP2
ZFP28 ANKRD50 MAP6 PEG3 FAT3 KDM1A KIF5C SCRN1 SCN3A RPRD1A KIAA1549L ZMYND11 RP3-403A15.5 ADGRL2 SLAIN1 LIFR MAGI1 HNRNPR DCX PNMA2 ELAPOR2 FIGN ANK2 PCDHA6 CADM1
CACHD1 CNTN4 MAP2 LRRC4C NEO1 ERBB4 ZFTA MCC UBE2QL1 ABI2 KATNAL1 FBXO11 GRIA3 ADGRA3 ASXL3 RCOR2 WASF3 CRISPLD1 CRACD ZIC1 KLF12 SEPTIN3 PARD3B TENM3 PDE3A
PAFAH1B1 BICD1 GRIA4 PPFIA2 CXADR QKI FAM171B LRIG1 MN1 GPM6B SDK1 WNT3 PAX3 DCLK1 ELAVL2 LRP4 MAPK10 PCBP2 NR3C2 ZNF536 TTC3 ERC2 LIMCH1 SLC35F1 PFN2
NOL4 SEPTIN7 FLRT3 GSK3B GRIA1 POU3F4 RCN1 CHL1 KAZN VANGL2 DLG2 KIF5A ADGRL3 BCL9 SOBP PDZRN3 YWHAZ PCDH17 PLCH1 DDAH1 PAK3 TENM4 DZIP1 UNC5D KIFAP3
ATAD1 AGAP1 SEMA6A FBXO45 SLC25A4 CLCN3 NOVA2 POU3F2 RSF1 BSN MTUS2 CNN3 ENAH AKAP6 SNAP91 RAB9B RAB6B EFNB2 PCDHGB6 PTPRD MID1 SGCB DLG5 TNKS NADK2
SOX4 CNTN1 RNF144A CDH2 POU4F1 SLC12A2 TJP1 EPB41L4B AFDN SYT11 RAB3C TRIM37 SMARCA1 MYH10 NRG3 SLC16A14 ROBO2 CRB2 TOP2B PCDHGB7 NAPB OGA PTPRZ1 PTPRG MPDZ
PTPRF SOX11 ADCY1 PHF14 IRX2 USP22 AUTS2 PIP4K2B MEX3A PGAP4 KIAA1549 NCKAP1 NCAM2 APP EBF2 ST8SIA2 ELMOD1 LRATD1 NOS1AP YES1 KIT PCDHB10 G3BP2 SORBS1 FIBIN
ZFYVE9 PFKM MAP1B SYT13 VGLL3 FSTL5 ZNF770 MAP9 LRP2 CASC3 GRID2 NFIA DCLK2 THSD7A PCDH10 ZEB1 BNIP3 ZBTB18 UBFD1 MAP4K4 PPP1R3C CADM2 MTCL1 RFX4 MYEF2
